Set: PMC4407272-elife06857s003.xlsx-BRG1 10Kb-Bound UP-List-Ensembl Gene Id
Species: Homo sapiens
Database: Enrichr library Rummagene signatures
Study: PMC4407272
Set type: gene sets mined from supplementary tables of open-access papers
Resource: https://rummagene.com/

Labelled up (544):
TMEM91, LRRC37A, MS4A4E, LRRC37A2, ZCWPW1, MAK16, MYL12A, GLRX2, RCAN1, MKRN3, PCBD2, DLGAP4, ZNF185, CCN1, NR2C2AP, SEMA3B, NCF4, ZBTB26, STK40, DDR1, ADAMTS1, SMG9, DYSF, RABGGTB, P3H2,
HOXB6, TREH, GBX2, PROZ, RBM34, SGCZ, MED8, MRTO4, MS4A4A, AMY2A, ERICH6B, IFI44L, MAP2, CCDC86, ZNF124, RETREG1, CDKL4, ACTA2, FBLL1, SPATA33, NME2, NTNG1, SET, TLR6, FBXW12,
PEX5L, C7, TMEM144, LYPD5, CFAP251, GBP2, IFRD2, KCNS1, NR1H2, CSRNP1, EFCAB3, GADD45B, RFFL, MAPKAP1, SLC25A20, ABI3BP, DHX37, SERPINA12, NUS1, NEK5, PLPP5, FHDC1, CGB5, LMO7, ARHGAP20,
CATSPER3, LIPH, MARCHF4, PDLIM5, ZNF263, SOCS2, CXCL3, MAP1S, ZPR1, ZNF562, PTPRZ1, MMADHC, JCHAIN, ATF3, PES1, BFSP1, COLEC11, SLC2A9, CFL2, SCHIP1, ZNF582, CXCR6, HMOX1, CGB8, EPHA2,
MTMR11, FOSB, FZD2, MTHFD2L, SMURF2, LYZ, ARL4A, RTP3, S100A11, AVIL, DEUP1, ZNF607, SLC2A8, EID3, STOML3, SELENOP, KLF10, RHOC, LSM7, GFI1, ZNF45, ZNF726, ACTG2, TRMT10B, ATCAY,
TCAIM, KCNV2, PTCH1, GPR176, SLC43A1, TRAF1, NTMT2, KLHL21, MED10, C5AR1, RAD21L1, PTPA, AKT1S1, MAP2K7, PPP1R1C, KLRD1, NMNAT3, ZNF557, DYNLRB1, SLC17A5, MARCHF8, MB21D2, METTL5, GPER1, SETSIP,
HBB, TMEM243, QRFPR, RTN4, OXCT1, TSLIG1, TMED6, WWC1, CREB3, SYK, GOLGA7B, HMGCS2, PTPRB, ZNF526, PTGR2, GBP3, MAML1, COL16A1, ZNF722, SERPINB7, NME1-NME2, CNR1, SRF, GADD45A, CRYBG2,
SLC25A18, NPAS3, TNFSF18, KRTAP2-4, RIPOR2, ZNF212, ZNF728, CALCR, UNC80, PIP5K1C, GOLGA3, SLC36A1, KRTAP2-3, NEK3, MYADM, GABRB2, LHB, EIF2AK3, H2AJ, ID1, KCNN4, ADGRG3, KRTAP2-2, NAT9, INPP5K,
NKD1, TOR1AIP2, METTL27, ALPK3, PDP1, DMP1, FURIN, SLC15A3, PARD3B, ZNF473, CD101, PHLDB2, DHX34, SWI5, ZNF561, RAVER1, GAD1, CXCL1, PTPDC1, CGB3, SESN2, TSPAN12, KCTD14, AMOTL2, ZNF506,
PLD6, PRR16, GPX5, CNGA1, CCL20, FLRT3, CPA5, B3GAT2, NAA60, NKIRAS2, EEF1B2, GATM, HPS1, ZNF471, IL7R, SLC22A5, KIAA1755, CDK5R1, SLIT2, MBOAT4, WDR89, IGDCC3, CDK15, DNAJB4, S100A10,
MFSD2B, PTCH2, HTR3B, MOG, PRICKLE1, CGB7, SLC7A8, BROX, GBP1, USP50, FAM186A, FAM32A, SLC4A4, AXDND1, RHOB, SERTAD3, KCTD13, CALHM3, NTN4, TSC22D1, TSC22D2, CLIP2, SPATA2, LRRN3, FRZB,
CCDC81, SLC45A3, DRC10, MTMR7, UBE3D, ANKRD1, TNC, MAOA, SPRY4, ID4, AANAT, BCL9L, TGFBI, KRTAP2-1, SPAG6, CCDC54, PLA2G4C, AGBL3, SLC16A1, LAMC2, SRM, BEND6, BICRA, ZNF716, YAE1,
COX20, NOL8, ZNF735, FIZ1, SNX15, PCBD1, AMY1A, ZNF136, ALCAM, GLIS2, STMN4, CDK7, TBC1D13, MYL12B, ALDH18A1, CGB1, LAG3, RABEPK, ANKRD2, GAR1, TMEM39A, KAZALD1, TEDDM1, PRKAB1, ZNF90,
GAS2, SLITRK6, RBP1, DNAJC1, RBMS2, TMEM108, TAF13, SUSD1, MRAP, SKAP1, TRIB1, ZC3H7B, PLN, IL6, LRRC37B, MAP2K3, LRRC37A3, SMCO3, CITED2, GPRC5A, GLIPR1L2, ARL2BP, OCIAD2, NME2P1, URM1,
TFAP2E, BCAR1, ID2, TFEC, SNTN, PRICKLE2, CMTM3, MAP3K8, HS1BP3, AMPD2, KLHDC3, PTAFR, OC90, ANKRD29, FOXD1, SLA2, ID3, RASSF1, KRTAP19-3, ZNF266, COL1A1, ARF4, DHDDS, SMYD5, AMY1B,
OTOGL, KDM2A, HSPA2, ARL1, HCAR3, RDH5, SMIM45, PPP1R42, PPP2R1A, ANKAR, DOT1L, ARID5A, PDRG1, ZNF248, TCEAL1, ZNF595, LYSMD3, NADK2, SLC1A5, ZBTB5, RRP12, TLDC2, PNRC2, ZFP28, LAMTOR1,
FHL3, KRTCAP3, ZNF583, MAFK, SERTAD1, CGA, TMPRSS9, ZNF117, CXCL2, RFTN2, ANGPTL4, DNAJC12, HGD, EPS8L2, TMEM184B, OLFML3, CD247, ZFAND2A, KRTAP3-3, CLIP4, FES, ZNF732, EPSTI1, S1PR1, ZNF679,
IL12RB2, SFN, ZNF558, ZBBX, CXCL10, HEMK2, TPRG1L, PRSS23, IRS1, ZNF146, ADCY5, ZNF670, NOP16, ENKUR, ZNF490, AMY2B, ITPRID1, MAMDC2, CSF1R, ANKS3, NUAK2, CGB2, NAA50, TBC1D4, CREB5,
LOX, EPHX3, ANXA1, NOCT, TNFAIP6, RCSD1, HOXD12, SUSD5, PDXK, YDJC, SLC29A3, ZNF429, PTGER4, IPCEF1, EPHX4, SYNM, NR0B1, AMY1C, MED16, HNF4A, SF3B5, DYNLT2, SMOX, CPLANE2, HCAR2,
VSNL1, HOMER2, GNG11, CACNB4, SNAPC1, ITGAD, CDC26, HSPH1, LYPD1, OR2H1, DISP3, PLAC8L1, ZNF708, SH3TC2, ANGPTL6, KPNA4, JUND, SPDYA, TSGA10, RRAGB, CSRNP3, CD28, FAT4, ENPP4, IFRD1,
KLF5, MPZL3, WDR87, CCN2, LCP1, NHLH1, ARAP2, SYDE2, LACTB2, COL11A1, TAF7, SNRNP27, NKAIN1, GOSR2, KXD1, TMEM25, CDCP2, GRIA4, TAPBP, CRYAA, MALT1, CTNNAL1, PACRGL, SLC38A1, ZNF718,
MINAR1, TXNRD1, LIF, NFAM1, DMRT1, MECOM, NR1I3, PPP1R15A, ZBTB49, CD36, HBD, IL24, PCF11, ZNF486, BTN1A1, FILIP1L, CNN1, ALOXE3, PIK3R2
